# NONHSAG039320

Organism: Homo sapiens
Source: miEAA, NPInter mature

microRNAs (2):
hsa-miR-144-3p, hsa-miR-186-3p
